Organism: Homo sapiens
Source: Enrichr library Rare Diseases AutoRIF Gene Lists
Set type: genes associated with a disease
Resource: https://amp.pharm.mssm.edu/geneshot/

Genes (14):
AGT, AGXT, AGXT2, AMT, CASP3, CPD, EGFR, GLYCTK, GRHPR, HOGA1, HPR, POLE, STAR, TNF

Set: Primary hyperoxaluria type 2
